Gene list: PMC4595011-pgen.1005555.s001.xlsx-MITF UP-regulated-Ensembl Gene Id
Species: Homo sapiens
Database: Enrichr library Rummagene signatures
Study: PMC4595011
Set type: gene sets mined from supplementary tables of open-access papers
Resource: https://rummagene.com/

Labelled up (621):
CEMIP2, SDC2, PAQR9, CXADR, IL11, PLEKHG5, FAM178B, PTX3, COL16A1, ANXA1, AXIN2, TSC22D1, NMI, IGIP, TNFAIP1, IFI30, MYLIP, PCDHGA6, ZNRF3, PDE5A, NEXN, ADAMTS8, TPD52L1, TMED4, AHR,
ARHGEF3, PLCH1, ZNF486, CD79A, SLC2A8, FUCA1, ERICH2, ZFHX2, TINAGL1, JUND, CCN2, ZNF679, GLI3, H2AC4, GLIS2, LRFN3, CEMIP, PMEPA1, COL1A1, ABCD2, LMO4, DDAH1, SHC4, CELSR3, DENND6B,
ACTN4, SEMA3D, ITGA1, SLC7A11, SCARA5, HS3ST2, MYORG, TEC, TBC1D8, SEZ6L, MARCHF2, TUBA1A, MRAS, TMEM132B, ABCB4, MAPK8IP2, PLEKHF1, TMEM80, PTCH1, HSPA1B, IL16, PPP2R2B, DYNLRB1, PCDHGA8, HS3ST1,
EVX1, MAPRE3, FRG2B, NQO1, ETNPPL, PACS1, MAL2, NR1H2, COL22A1, NR2F1, ID2, SLC1A3, TFPI, SP6, STYXL1, PRSS56, SAMD12, SSBP2, IGFN1, TBX2, EVA1C, H2BC13, GADD45B, MKRN3, FAT4,
MIMS2, ABTB3, SSH1, HDAC9, TBC1D19, MSRB2, GZMA, RASGRF2, HUNK, TCHH, ALS2CL, ITM2A, SMURF2, ZEB1, RETREG1, KCNS3, VIPR1, JHY, NPDC1, CAV1, GABRG3, EHD2, CYP2U1, ARAP2, LEF1,
SPRYD3, KRTAP19-1, H2AC8, SPACA9, FLRT3, DLX2, LRRC55, HTR2C, FAM229A, MISP, ZDHHC14, PLA2G4A, RAB30, EFCAB12, SOCS2, GNAI1, LRRC2, HOXB2, FZD7, SOHLH1, EXPH5, PATJ, SMCO2, CYFIP2, MATN3,
PTPRZ1, PCSK4, KCTD11, RAG1, SPATA7, ZCWPW1, ATP6V0E2, RECQL5, NECTIN1, DYRK1B, SMPD1, STAT4, NBEA, AHNAK, LURAP1L, PLXNB2, HOXB8, ARL4C, LMNTD2, CCDC157, GFPT2, KLHL7, CEBPD, SLC16A4, MATCAP2,
MYO6, CEP19, BCL6, PPFIBP1, SPOCK1, PDGFA, ITPR2, COL13A1, INKA2, LTBP1, CXCL14, PLXNB1, CFAP263, H2BC5, ITGA3, DKK1, DCHS2, SPATA17, TAGLN, MYOM1, ZNF729, SMAD3, ALCAM, ZBTB4, GLRB,
ZNF99, CCM2, INPP5J, MAPK4, RNF217, GBP1, JUP, MTARC1, BMAL2, CAV2, DMTN, TBCEL, LRRN3, TBC1D30, SLC16A8, OPN3, ZAP70, PAQR5, LRRC63, AXL, CHL1, NFE2L3, TNFRSF11B, LRRIQ1, MAP1A,
TMEM86A, ZNF385A, SERPINE1, FAM184A, SOSTDC1, PIK3R2, LFNG, GPR155, AMOTL2, ALPK2, CROT, OSBPL7, FAM171B, KRT23, JUN, SERPINB2, SLITRK6, CLIP4, FRG2, GBP3, KRTAP19-5, PHETA1, FRG2C, SLC22A5, MPP7,
SERGEF, ANKEF1, RSPH1, ZNF558, PRSS23, TFAP2C, PIP5K1C, RBMS3, CRIM1, CHPF, FGF1, IL10, LRRC56, PDP1, RERE, CASS4, NMNAT2, BDNF, EGLN3, PITPNC1, TTLL1, NFATC4, WWOX, RTN4RL1, MEGF9,
COLEC11, MYH9, CCDC191, TLE4, ZNF735, USP53, OMG, CALCOCO1, NOXA1, ADRA2C, TENM1, CCL2, PRDM1, DACT1, FOSL1, PHLDB2, ULBP2, CCDC110, ULBP1, SP5, SEMA3B, FAM222A, APCDD1, ARRDC3, H1-2,
GREM2, RUNDC3B, TMEM178B, ASIC3, PCDH7, CCDC30, CNN2, AJAP1, CCN1, CRYM, NANOS1, NEK11, ACTG2, PCYT1B, KRTAP19-6, E2F5, MICAL2, RAB3B, CSRNP3, OGDHL, HYDIN, PDGFD, AOPEP, TMEM163, GNG7,
EDARADD, CCDC92, KATNAL1, PKHD1, ZYX, PBXIP1, ANTXR2, RUNX2, KRCC1, CHMP1B, TSNAXIP1, PAM, NRP1, NRCAM, AMT, MFSD6, PLPPR2, VMAC, SPRY3, LRRC73, ZNF385C, CTXND1, SAMD5, DAP, A2M,
SEC31B, LGALS3BP, IRAK2, ACAD10, CYP39A1, SLC12A1, PDLIM2, ARTN, EDIL3, ABCA3, CASZ1, PCYOX1L, SYNE3, PDGFC, ITGB5, MPPED2, SPRY4, SLC25A20, LIF, PDE7B, TPRG1L, BCL9L, NDST3, IL17RD, B3GALT4,
MATN2, HMGCS2, EVI5L, ANKRD1, NR4A2, KLC3, PKIB, NUDT4, TDO2, HCN2, ABHD2, USP40, CDKN2B, MYOZ1, IQCK, ASB2, NMRK1, SNTB1, SOX4, TNC, WDR19, MCOLN3, MACROD2, IGFBP5, ARID5A,
FOXP2, FURIN, SPOCD1, RDH10, MFSD12, CADPS, MANBA, RASGRF1, ZNF107, SAMD15, CBX7, TNFRSF12A, SOCS1, VEGFC, MAN1A1, SLC25A27, FBLIM1, CRIP2, TBC1D17, DOK6, PARD3B, CCN3, RIN2, NPAS3, A4GALT,
MAP2, SNPH, MALT1, NPPC, SLC1A5, LYZ, SYNPO2, HABP4, MAMLD1, TSHZ2, RNF43, PIGZ, PILRB, SLC7A8, ZNF208, ZMIZ2, SPACA6, PTGS2, LRRC7, CTNNA2, ZNF722, LMO2, PALMD, COLGALT2, DUSP8,
RASL11A, ULK1, TRAPPC9, KRT80, PTF1A, LRRC27, PEX6, IDUA, SORBS2, MTHFSD, ZNF280D, TUBB2B, LLGL2, LHFPL6, ID1, JAM2, GAD1, DDR1, SLC2A10, COL9A3, ZDHHC23, TRAF1, GXYLT2, ABCG4, ADAM19,
IGLON5, OTULINL, TMEM74B, SLC9A3, TGFBI, SPATA24, CACFD1, NLRC5, HEY2, PARD6A, ATP13A2, ADAP1, CD101, ULBP3, HID1, FAM227A, PRKCZ, RAB4B, DCBLD1, GPD1L, KIF27, PTGER4, SEPTIN4, REXO1, DKK4,
ITPR1, C1QTNF3, KIFAP3, CTXN1, TMEM132C, FIBCD1, CYP1A1, ABHD8, ACTN1, LIX1, OTUD7A, ZNF506, ZNF91, TMEM47, CDK6, CNR1, TMEM8B, BCAT2, ENPP2, BASP1, S100A4, LDB2, KRTAP19-3, KCNJ2, ENO3,
MYOF, GBP2, RBP1, BIK, TSPAN12, TMEM158, CBY1, PLCD3, SLIT2, NKD1, KIF26B, PCED1B, FBXO2, CPA4, LRP2, DDA1, TCTN1, FAM135B, FRAS1, SDSL, GNAL, ZNF606, TRAPPC3L, VASN, HAP1,
SIDT2, ANGPTL1, BMPR2, SBK1, IL24, GPRC5B, GNG11, C1QTNF1, LHX4, SOBP, ENTREP1, RASGRP1, ROPN1L, HSPA1A, NFATC2, SLC2A1, SNX15, CRYBG1, KLF5, CDS1, OLFML2A, PRSS16, ABHD4, RAB36, KCTD13,
ID3, MYO1D, B3GNT7, SMIM3, ASPNAT, ZDHHC1, RGS14, CYTH2, NPTX1, CDKN2A, LONRF1, ARHGEF37, TRIML2, CHD5, AKTIP, ABCB1, NTN4, GOLGA7B, INA, BMF, EPB41L4A, CTSB, AMACR, CDK15, VGLL3,
ATP10D, OSCP1, PDGFB, ID4, TNFRSF25, SLC35F1, RSPH3, MARCHF8, SKIDA1, SLC24A4, ZNF121, GPR55, CYP24A1, TEKTIP1, ITGA10, BOK, HOXC8, PRRT1, LSAMP, ZNF557, RAB3C
